Organism: Homo sapiens
Source: GenCC gene-disease validity submissions

Genes (1):
- ZNF644 (zinc finger protein 644): limited (autosomal dominant, Ambry Genetics); limited (unknown, Labcorp Genetics (formerly Invitae)) PMID:6830491 PMID:21695231; limited (autosomal dominant, Laboratory for Molecular Medicine); strong (autosomal dominant, PanelApp Australia) PMID:21695231 PMID:24991186

Disease: myopia 21, autosomal dominant
Identifier: MONDO:0013604
